Set: lytic vacuole membrane
Species: Homo sapiens
Database: Harmonizome dataset GO Cellular Component Annotations 2025
Link: http://amigo.geneontology.org/amigo/term/GO:0098852
Set type: cellular component
Association: gene-cellular component associations from curated gene annotations
Measurement: association by literature curation

Genes (315):
WDR24, ATP6V0A1, ATP6V0D1, HSPA8, LAMP3, SAR1B, ECE1, ITFG2, ABCB6, SPHK2, KPTN, AP2M1, SLC2A8, LAMP2, RRAGB, MEAK7, OCA2, LAMTOR2, NSF, TMEM9B, CSF3R, SLC17A9, CHMP4C, AP1B1, MTOR,
SEH1L, SPG11, RAB5C, HLA-DQB2, ATP6V1F, AP1G1, RNF103-CHMP3, MCOLN3, GPR137C, GNB4, IRGM, PGAP6, LRRC8E, GAA, SPAG9, TFE3, RNF13, HLA-DPA1, ATP11A, SLC31A2, SLC15A3, SESN2, NEU3, LAMTOR1, BLOC1S1,
TMEM175, MIOS, SLC30A2, LAMP5, VTI1B, CHMP2B, CP, STK11IP, RNF152, TRIM23, DPP4, SCARB1, SLC36A1, NAPG, ACP3, WDR81, SFTPA2, GNB1, MCOLN2, LRRC8A, ATP6V1A, TMEM192, WDR11, TM6SF1, HLA-DQA1,
MYL11, TECPR1, WDR59, ATP6V1C2, KICS2, VPS39, SAR1A, CD68, ATP6V0A4, LMBRD1, NPC1, MFSD1, ATP11C, P2RX4, FFAR4, VPS18, LNPEP, AP3M1, DNAJC13, ATP6AP1, ABCA2, CTNS, SLC17A5, ATP6V0E1, ATP6V0A2,
CYBRD1, MINAR2, VPS35, LAPTM4B, SLC11A1, TLR3, SLC44A2, HLA-F, AP1S3, ENPP1, UBA52, SLC7A14, CYB561A3, ATP6V0D2, ABCD1, MYO6, ATRAID, SLC46A3, LAPTM4A, PIP4P2, STARD3NL, HPS4, AP5B1, AP1S2, HLA-DOA,
NPRL2, FNIP1, ANXA6, AHNAK, ATP6V1G1, RRAGA, ABCA5, VPS13A, TPCN1, CLN3, PLEKHM2, TCIRG1, C1D, CHMP7, SLC39A8, ABCB9, RNASEK, VAMP7, HLA-DRA, SCARB2, PRMT1, CLCN4, EGF, TBC1D7, ATP6V0C,
ATP6V0B, TSC1, SLC35F6, HLA-DOB, SEC13, CLN5, STARD3, GPR137, STX7, FLOT1, SLC38A9, SLC49A4, SZT2, SIDT2, FLCN, TMBIM1, RNF167, CHMP4B, ARL8A, MITF, ABHD6, CHMP1B, GDAP2, HLA-DRB4, TMEM63A,
HLA-DQA2, GNAI1, IFITM2, UBA1, VPS33A, LAMP1, LAMTOR5, SLC48A1, RDH14, SLC29A3, TMEM9, CLCN7, GPR137B, CLCN3, LAMTOR4, VASN, GNB2, RHEB, RAB14, SPAAR, CD74, TMEM106B, VAMP8, AP1S1, SLC12A4,
ATP6V1D, GPLD1, STX17, CHMP5, LAPTM5, SLC11A2, ATP13A2, ATP6V1C1, TMEM165, GRN, SPPL2A, CYB561, GOPC, MFSD12, SLC15A4, PPT1, ATP6AP2, AP3B1, ANPEP, CFTR, RMC1, ARRB1, COL6A1, PLA2G4E, HLA-DRB5,
MYO7A, LAMTOR3, TM4SF5, AP3D1, TSC2, SPPL2B, ENPEP, RPTOR, OCLN, HPS6, ATP10B, TRPM2, GBA1, CHMP1A, HGSNAT, ABCC10, OSTM1, TFEB, GNAI3, GNAQ, GPR143, UBXN6, PLEKHF1, RAB2A, TPCN2,
CHMP6, LYN, ATP6V1E1, SLC26A11, LRP2, ABCD4, ANKFY1, HLA-DRB1, NCSTN, HLA-DRB3, CTSD, CHMP2A, GPR155, AP1M2, PIP4P1, SPNS1, CLCN5, ANXA2, SLC38A7, VPS11, ATP6V0E2, RRAGC, VPS41, SLC39A14, DNAJC5,
NPRL3, HLA-DMA, TMEM79, DAB2, PI4K2A, IFITM1, IFITM3, HLA-DMB, ATP6V1B2, ARL8B, DAGLB, KCNK6, PRICKLE1, ATXN3, WDR41, SLC37A3, DEPDC5, LITAF, PRKCSH, MCOLN1, FCMR, PCSK9, TMEM150C, AP1M1, VPS16,
RNF183, ATP6V1H, CLCN6, MARCHF1, MFSD8, RAB7A, ZFYVE26, SLC2A6, B2M, GNA11, VLDLR, DEPTOR, SLC66A1, CD63, SPPL2C
